# D-serine transmembrane transport

Organism: Sus scrofa
Source: Gene Ontology annotations
Aspect: biological process
Evidence codes: IBA biological aspect of ancestor

The process in which of D-serine, the D-enantiomer of 2-amino-3-hydroxypropanoic acid is transported across a lipid bilayer, from one side of a membrane to the other, by means of some agent such as a transporter or pore.

Genes annotated directly (1):
- SLC7A10 (solute carrier family 7 member 10): involved in, IBA

Identifier: GO:0042942
Parent terms: is a amino acid transmembrane transport; is a serine transport; is a D-amino acid transport; is a carboxylic acid transmembrane transport
